CD4+ Effector Memory T 1 CL0001044
Homo sapiens, Enrichr library Azimuth Cell Types 2021

Set type: marker genes of a cell type
Resource: https://azimuth.hubmapconsortium.org/

Genes (10):
KLRB1, IL32, IL7R, GZMK, SYNE2, CCL5, ITGB1, B2M, GZMA, DUSP2
